Gene set: PMC2391069__F1
Species: Homo sapiens
Database: Harmonizome dataset PFOCR Pathway Figure Associations 2024
Description: Overindulgence and metabolic syndrome: is FoxO1 a missing link? (Pathway Figure Optical Character Recognition, )
Study: PMC2391069
Link: https://pfocr.wikipathways.org/figures/PMC2391069__F1.html
Set type: pathway
Association: protein-pathway associations extracted from figures in published literature
Measurement: association by literature curation

Genes (7):
- FOXO1 (forkhead box O1)
- DGAT1 (diacylglycerol O-acyltransferase 1)
- TG (thyroglobulin)
- APOB (apolipoprotein B)
- PDK1 (pyruvate dehydrogenase kinase 1)
- PDK2 (pyruvate dehydrogenase kinase 2)
- DGAT2 (diacylglycerol O-acyltransferase 2)
